# 15486989-table2

Organism: Homo sapiens
Source: Harmonizome dataset GeneSigDB Published Gene Signatures
Set type: PubMedID
Association: gene-PubMedID associations by PubMedID of publication reporting gene signature
Measurement: association by data aggregation

Genes (123):
PFKL, CPT1B, SMAD2, C1QB, PHKG1, LXN, CACNA1D, SCAF1, CD74, DBP, SPARC, PGM1, RFC1, MAP3K1, PTMS, IL6R, GNB1, NR1D1, ELOA, IGF1R, IRF1, GPD2, PC, ANXA5, SLC15A4,
NPM1, MAP3K12, SEC31A, AIF1, JUNB, POU2F1, KLF4, DUSP6, GATA3, CD53, CP, ME1, EXOC5, CSAD, SYNJ2, PDE4B, CIRBP, PRDM2, ITGA1, PLA2G2A, RAB3A, HMOX1, UBE2G1, SCARB1, PCM1,
RPS24, CYB5R3, COL1A1, TPM3, SSR3, CPT1A, CX3CL1, PRPS2, SLC35B1, SOD3, TOR1AIP1, PTCH1, CASP6, TGM4, MAPK14, GSK3B, SP1, COL5A1, PSMB9, HYOU1, HNRNPA1, SLC22A1, CCL20, CBR1, FN1,
SREBF1, P3H4, NCAM1, MAPK12, NQO1, TF, PACS1, PLAU, NFIX, ACE, UTRN, HSPA4, MX1, HMGCS2, CD44, TCF3, CCND1, EMP1, NEDD4, GPC3, NFKB1, GALE, IL1B, CACNA2D1, CTBS,
C1S, HSPA1A, RAB14, MAOA, ADPRH, MET, SLC3A1, COX6C, NUP210, CSNK1G2, ERP29, RALBP1, CLDN7, PDGFA, PRKAA1, BASP1, BMP7, SIRPA, CPD, MGMT, CLEC10A, CUX1, SLC5A3

Study: PMID:15486989
Link: http://genesigdb.org/genesigdb/signaturedetail.jsp?signatureId=15486989-table2
